Organism: Mus musculus
Source: MSigDB 2026.2.Mm, GO biological process

Members (8):
Agt, Cacnb3, Crtc1, Fgf12, Hcn1, Rbfox2, Sod2, Trpc5

Gene list: GOBP_REGULATION_OF_MEMBRANE_HYPERPOLARIZATION
regulation of membrane hyperpolarization
Exact source: GO:1902630
